macrocytic anemia
Caenorhabditis elegans, Alliance of Genome Resources disease annotations

An anemia that is characterized by the production of abnormally large red blood cells and mean corpuscular volume (MCV) (more than 100 fL).

Identifier: DOID:2361
Synonyms: macrocytic anaemia; macrocytic anemias
Parent terms: is a anemia
Child terms with annotated genes: chromosome 5q deletion syndrome (1); overhydrated hereditary stomatocytosis (2); megaloblastic anemia (7)
Evidence codes: IEA electronic annotation

Associated genes (2):
- ver-1 (Protein ver-1): implicated via orthology, IEA based on Kit (Mmu)
- ver-4 (Tyrosine-protein kinase receptor ver-4): implicated via orthology, IEA based on Kit (Mmu)

Further genes annotated to more specific terms (10):
- amn-1 (Protein amnionless)
- dhfr-1 (Putative dihydrofolate reductase)
- folt-1 (Folate transporter 1)
- folt-2 (Folate-like transporter 2)
- folt-3 (Folate-like transporter 3)
- K07E3.4 (formate--tetrahydrofolate ligase)
- mtrr-1 (Methionine synthase reductase)
- rhr-1 (Ammonium transporter AmtB-like domain-containing protein)
- rhr-2 (Ammonium transporter AmtB-like domain-containing protein)
- rps-14 (Small ribosomal subunit protein uS11)
